Organism: Homo sapiens
Source: CellMarker 2.0
Tissue: Pancreatic duct
Condition: normal

Marker genes (1):
- PanCK: experiment (PMID 35120601)

Cell type: Epithelial cell, Pancreatic duct
Cell Ontology: CL:0000066
Papers: Fungal mycobiome drives IL-33 secretion and type 2 immunity in pancreatic cancer. Cancer cell 2022 (PMID 35120601)
